PFOCR Pathways 2023
Organism: Homo sapiens
Source: Enrichr
Each entry lists genes read from a pathway figure of a published paper.

PMC5179106 F3: CAD, GFPT1, GAD2, GAD1, GFPT2
PMC4522377 F1: MDC1, FANCI, FANCD2, RAD17, ATM, TLK1, BRCA1, ATR
PMC5181590 F3: RELA, STAT3, MYC, CD14, NFKB1, TLR4, RELB
PMC5187886 F2: SON, DSP, SP1, JUN, FOS, PTEN, NRF1
PMC5189614 F1: EGF, GRB2, MTOR, EGFR, IGF1R
PMC5190013 F10: MMP7, GSK3B, APC, CDH1, MYC, LRP6, LRP5
PMC5190135 F1: EGF, TEF, STAT3, KEAP1, XIAP, MMP9, NIT2, ICAM1
PMC5192062 F2: EBP, TRAF6, IL25, IL17RE, IL17RC, IL17RB
PMC5192357 F1: CD86, CD40, CD70, CD28, CTLA4, FOXP3
PMC5192396 F2: MAVS, RNASEL, TIA1, G3BP1, G3BP2, IRF3
PMC5193387 F4: MUC1, GALE, NPL, OGT, GNE, RENBP, EGFR, COCH
PMC5198184 F1: GSK3B, XBP1, CCL12, CCL11, CCL20, CCL2, CASP1, ATF6
PMC5495050 F3: BRD4, CDK6, TEF, CHD8, MYC, NSD3, ERG, FLI1
PMC5104508 F1: SMAD2, FGF8, SHH, SMAD4, SMAD1, GDF1, PITX2, NODAL
PMC5203884 F1: CDK6, CDK4, CDK2, ATM, ATR, MDM2
PMC5204211 F1: MAF, KEAP1, CUL3, RBX1-PS, BACH1, RBX1
PMC5204264 F2: MAF, ELF3, MYC, NRF1, POLI
PMC5204325 F1: SMAD3, APC, SMAD4, SMURF2, SMURF1, SMAD7
PMC5346747 F7: APC, WNT3A, MMP2, CDH1, TWIST1, GPC5
PMC3773501 F1: MAVS, IRF4, ATG16L1, IRF3, NOD2
PMC5206730 F7: CRKL, BRAP, CTTN, CRK, SHE, VCL
PMC3697618 F7: LBP, CD14, TLR4, CDC42, JAK2
PMC5207000 F2: CYP27B1, CYP24A1, CYP2R1, GC, DHCR7
PMC5209581 F5: BAD, PTEN, MTOR, FOXO1, MDM2
PMC5209629 F8: TLR2, ARG1, CX3CR1, NLRP3, HMGB1, MMP9, TLR4
PMC3107442 F5: GRM4, PRKCG, GAD2, GAD1, GRM2
PMC4412130 F1: RECQL5, SETX, MRC1, PIF1, TREX2, TOP1, ATR
PMC5214458 F1: SMAD3, SMAD2, SMAD4, SRF, LRP6, LRP5, MSC, RUNX2
PMC4401129 F1: ARG1, MMP1, RAC1, MAFK, PLG, MMP1A
PMC5214845 F3: MYD88, MAL, TRAF6, IRF3, TLR4
PMC7392626 F1: TBK1, ENPP1, IRF3, TRAF3, CGAS, TRAF2, NLK, TANK
PMC5216790 F6: FZD2, WNT3A, WNT5A, MYC, LRP6, ROR2, ROR1
PMC5216813 F6: CYP27A1, CYP51A1, CYP7B1, CYP46A1, CYP8B1, CYP39A1
PMC5216829 F1: RET, PIGF, KIT, VEGFC, PTEN, BRAF, MTOR, VEGFB
PMC5216946 F13: SP1, TAFAZZIN, KLHL27, RHO, HMGCR
PMC5217345 F3: EBP, ADNP, PGC, SIRT1, FOXO1
PMC5217521 F2: ERBB4, MMUT, BRAF, KRAS, EREG
PMC5218554 F9: GSK3B, APC, WNT3A, LRP6, HK2
PMC5218767 F1: CD86, APC, LRBA, CD80, CD28, CTLA4, FOXP3
PMC5219787 F3: GSK3B, APC, CAT, LRP6, LRP5
